Gene list: Rab6
Species: Drosophila melanogaster
Database: FlyEnrichr library GO Biological Process 2018
Set type: genes annotated to a Gene Ontology biological process

Genes (22):
- p115 (p115)
- Rab7 (Rab7)
- Rph (Rabphilin)
- Septin2 (Septin 2)
- Xport-B (exit protein of rhodopsin and TRP B)
- RN-tre (Related to the N terminus of tre oncogene)
- l(3)76BDm (lethal (3) 76BDm)
- Xport-A (exit protein of rhodopsin and TRP A)
- Septin5 (Septin 5)
- Septin1 (Septin 1)
- gammaSnap1 (gamma Soluble NSF attachment protein 1)
- Arfip (Arfaptin)
- Arp3 (Actin-related protein 3)
- ft (fat)
- Rab5 (Rab5)
- Septin4 (Septin 4)
- CG33298 (uncharacterized protein)
- Tbc1d8-9 (TBC1 domain family member 8/9)
- l(2)gd1 (lethal (2) giant discs 1)
- alphaSnap (alpha Soluble NSF attachment protein)
- Rab4 (Rab4)
- Vps35 (Vacuolar protein sorting 35)
